P-type potassium transmembrane transporter activity
Aspergillus nidulans FGSC A4, Gene Ontology annotations

Enables the transfer of a solute or solutes from one side of a membrane to the other according to the reaction: ATP + H2O + K+(out) = ADP + phosphate + K+(in).

Identifier: GO:0008556
Synonyms: ATP-dependent potassium transmembrane transporter activity; K+-transporting ATPase activity; potassium transmembrane transporter activity, phosphorylative mechanism; potassium transporting ATPase activity; potassium-transporting ATPase activity; potassium-uptake-ATPase activity
Parent terms: is a potassium ion transmembrane transporter activity; is a P-type ion transporter activity; is a ATPase-coupled monoatomic cation transmembrane transporter activity
Aspect: molecular function
Evidence codes: IBA biological aspect of ancestor

Genes annotated directly (3):
- ANIA_01628 (Na(+)-exporting P-type ATPase enaB): enables, IBA
- ANIA_06642 (Na(+)-exporting P-type ATPase enaA): enables, IBA
- ANIA_10982 (putative potassium/sodium P-type ATPase): enables, IBA
